Organism: Homo sapiens
Source: Harmonizome dataset PFOCR Pathway Figure Associations 2024
Set type: pathway
Association: protein-pathway associations extracted from figures in published literature
Measurement: association by literature curation

Genes (20):
ADA BLK CACNA1A CD19 CD22 CD79B CDK5R1 CHRNB4 DGKA DMRTA1 FMNL3 GCNT4 HRH2 ICAM2 KLHL6 KNDC1 PCDH7 PTPN6 TLR10 ZP3

Set: PMC11097647__F6
B cell receptor signaling pathway-enriched Module_01 (Pathway Figure Optical Character Recognition, )
Study: PMC11097647
Link: https://pfocr.wikipathways.org/figures/PMC11097647__F6.html
